Human rhinovirus A90 2A
Homo sapiens, Enrichr library Virus-Host PPI P-HIPSTer 2020

Set type: human proteins that interact, or are predicted to interact, with a virus or viral protein
Resource: http://phipster.org/

Genes (12):
- ARHGEF4 (Rho guanine nucleotide exchange factor 4)
- GRB2 (growth factor receptor bound protein 2)
- SFN (stratifin)
- SRC (SRC proto-oncogene, non-receptor tyrosine kinase)
- STAT1 (signal transducer and activator of transcription 1)
- STAT3 (signal transducer and activator of transcription 3)
- YWHAB (tyrosine 3-monooxygenase/tryptophan 5-monooxygenase activation protein beta)
- YWHAE (tyrosine 3-monooxygenase/tryptophan 5-monooxygenase activation protein epsilon)
- YWHAG (tyrosine 3-monooxygenase/tryptophan 5-monooxygenase activation protein gamma)
- YWHAH (tyrosine 3-monooxygenase/tryptophan 5-monooxygenase activation protein eta)
- YWHAQ (tyrosine 3-monooxygenase/tryptophan 5-monooxygenase activation protein theta)
- YWHAZ (tyrosine 3-monooxygenase/tryptophan 5-monooxygenase activation protein zeta)
